Curated Gene Ontology annotations of one organism
Evidence codes: IDA direct assay

benzoyl-CoA metabolic process (biological process, GO:1901787)
- BPS (2,4,6-trihydroxybenzophenone synthase): involved in, IDA PMID:22390826

malonyl-CoA metabolic process (biological process, GO:2001293)
- BPS: involved in, IDA PMID:22390826

acyltransferase activity (molecular function, GO:0016746)
- BPS: enables, IDA PMID:22390826

tetrahydroxybenzophenone synthase activity (molecular function, GO:0047181)
- BPS: enables, IDA PMID:22390826

Organism: Garcinia mangostana
